Organism: Homo sapiens
Source: Probes & Drugs

Targets (14):
- PHLPP2 (PH domain and leucine rich repeat protein phosphatase 2): biochemical pActivity 5.4
- HIF1A (hypoxia inducible factor 1 subunit alpha): biochemical pActivity 6.2
- LEF: biochemical pActivity 7.6
- HSD17B10 (hydroxysteroid 17-beta dehydrogenase 10): biochemical pActivity 5.4
- CYP3A4 (cytochrome P450 family 3 subfamily A member 4): biochemical pActivity 5.1
- MAPK1 (mitogen-activated protein kinase 1): biochemical pActivity 5.1
- HPGD (15-hydroxyprostaglandin dehydrogenase): biochemical pActivity 5.4
- CYP2C9 (cytochrome P450 family 2 subfamily C member 9): biochemical pActivity 5.5
- GNB1 (G protein subunit beta 1): biochemical pActivity 4.37
- CYP2C19 (cytochrome P450 family 2 subfamily C member 19): biochemical pActivity 5.4
- GNG2 (G protein subunit gamma 2): biochemical pActivity 4.37
- CYP1A2 (cytochrome P450 family 1 subfamily A member 2): biochemical pActivity 5.4
- ALOX15 (arachidonate 15-lipoxygenase): biochemical pActivity 5.6
- ALDH1A1 (aldehyde dehydrogenase 1 family member A1): biochemical pActivity 5.05

Compound: NSC117079
